Rac protein signal transduction
Rattus norvegicus, Gene Ontology annotations

An intracellular signaling cassette in which a small monomeric GTPase of the Rac subfamily relays a signal.

Identifier: GO:0016601
Synonyms: Rac mediated signal transduction
Parent terms: is a small GTPase-mediated signal transduction
Aspect: biological process
Evidence codes: IBA biological aspect of ancestor; IDA direct assay; IEA electronic annotation; ISO sequence orthology; ISS sequence or structural similarity; TAS traceable author statement

Genes annotated directly (12):
- Eps8 (EGFR pathway substrate 8, signaling adaptor): involved in, ISS; ISO
- Rac1 (Rac family small GTPase 1): involved in, TAS PMID:11756405; IBA; ISO
- Garre1 (granule associated Rac and RHOG effector 1): involved in, IBA; ISO
- Farp2 (FERM, ARH/RhoGEF and pleckstrin domain protein 2): acts upstream of or within, ISO
- Wasf2 (WASP family member 2): acts upstream of or within, ISO
- Rhou (ras homolog family member U): acts upstream of or within, ISO
- Als2 (alsin Rho guanine nucleotide exchange factor ALS2): involved in, IDA PMID:16802292
- Dbnl (drebrin-like): acts upstream of or within, ISO | involved in, ISS
- Rac3 (Rac family small GTPase 3): involved in, IBA
- Aif1 (allograft inflammatory factor 1): involved in, ISS; ISO
- Nisch (nischarin): acts upstream of or within, ISO | involved in, IBA
- Rhog (ras homolog family member G): acts upstream of or within, ISO | involved in, IBA

Genes annotated directly: involved in, IEA; ISO (5):
Dock7, Wasf1, Brk1, Farp1, Dock5

Genes annotated directly: involved in, ISO (6):
- Abi2 (abl-interactor 2)
- Cdh13 (cadherin 13)
- Cyfip1 (cytoplasmic FMR1 interacting protein 1)
- Elmo1 (engulfment and cell motility 1)
- Nckap1 (NCK-associated protein 1)
- Tiam1 (TIAM Rac1 associated GEF 1)
